# Increased Stomach Tumor Incidence MP:0010301

Organism: Mus musculus
Source: Enrichr library MGI Mammalian Phenotype Level 4 2024
Set type: genes associated with a phenotype
Resource: http://www.informatics.jax.org/

Genes (13):
Smad4, Pax6, Tgfb1, Lzts1, Pten, Men1, Gast, Tpx2, Nfe2l2, Sirt2, Apc, Tes, Tff1
